# Joubert syndrome with hepatic defect

Organism: Homo sapiens
Source: Orphanet rare diseases and associated genes

Joubert syndrome with hepatic defect is a very rare subtype of Joubert syndrome and related disorders (JSRD) characterized by the neurological features of JS associated with congenital hepatic fibrosis (CHF).

Associated genes (4):
- CC2D2A (coiled-coil and C2 domain containing 2A): disease-causing germline mutation(s), PMID:19574260 PMID:20301500
- RPGRIP1L (RPGRIP1 like): disease-causing germline mutation(s), PMID:19574260 PMID:20301500
- TMEM67 (transmembrane protein 67): disease-causing germline mutation(s), PMID:19574260 PMID:17160906 PMID:20615230
- INPP5E (inositol polyphosphate-5-phosphatase E): disease-causing germline mutation(s), PMID:20301500 PMID:19668216

Identifier: ORPHA:1454
Parent terms: is a Joubert syndrome; is a Multiple congenital anomalies/dysmorphic syndrome-intellectual disability; is a Genetic multiple congenital anomalies/dysmorphic syndrome-intellectual disability; is a Genetic parenchymatous liver disease; is a Renal ciliopathy; is a Retinal ciliopathy; is a Syndrome with a cerebellar malformation as a major feature; is a Rare parenchymal liver disease
